# germ tube

Organism: Homo sapiens
Source: Harmonizome dataset COMPARTMENTS Text-mining Protein Localization Evidence Scores
Set type: cellular component
Association: protein-cellular component associations from automated text-mining of biomedical literature
Measurement: association by text-mining

The slender tubular outgrowth first produced by most spores in germination. (Gene Ontology, GO_0032179)

Genes (131):
ALLC, ACOD1, GNPDA1, TREH, NAGK, GKN1, B4GALNT2, FAR2, PIGW, SEPTIN5, PCDH7, THEM5, FBRS, CLEC7A, FAR1, MGAT4C, CYP51A1, SCPEP1, ATF7, CA3, PRRC2A, CDC42, SKAP2, MMAB, NIM1K,
CAPN1, CBS, AFG2A, ENGASE, LIN9, ENO1, CAT, DGAT2L6, SCD, CXCL2, CALM2, CALM3, CALM1, CXXC5, CD83, UBQLN2, DENND2B, SEPTIN7, CCL20, CSN1S1, PGK1, SRM, HAND2, SFTPA2, CD209,
ECM1, VPS39, UQCRC2, CD80, EN2, MAF1, NCBP2, ATP5PF, GSR, ART1, TLR2, PPAN, PDS5B, CARD9, TRIAP1, ALB, AGL, ODC1, MECOM, ARHGAP1, SLC6A6, NIT1, FN1, CCL18, CD79A,
KLF10, SOD2, CA2, ASL, TLE1, NUDC, XPO5, CCR7, RPS15, ADCY2, NUP88, PDE4D, CTNNA2, MATN3, MRC1, G6PD, PGAM2, PDCL, DCTN1, TNF, SEPTIN4, UBR5, GM2A, SFTPA1, FER,
PI3, FADS2, NRL, THOP1, BPGM, PGAM1, SOD1, CR1, DKC1, GPX5, CXCL5, PAOX, TF, GPX4, UGP2, PALS1, GPX1, EXOC2, MGAM, BCKDHA, CD86, CD40, PLD1, HAND1, FMN1,
KRT13, CTNS, POLL, FGR, TES, HSPG2
